# PMC6423962 F1

Organism: Homo sapiens
Source: Enrichr library PFOCR Pathways 2023
Set type: genes read from a pathway figure of a published paper
Resource: https://pfocr.wikipathways.org/

Genes (11):
DHCR7 EBP DHCR24 SQLE LSS LBR HSD17B7 TM7SF2 HMGCR NSDHL SC5D

Study: PMC6423962
